Lettuce mosaic virus (strain E): curated Gene Ontology annotations
Source: UniProt-GOA
Evidence codes: ISS sequence or structural similarity

host cell cytoplasm (cellular component, GO:0030430)
- P89876 (Genome polyprotein): located in, ISS

host cell cytoplasmic vesicle (cellular component, GO:0044161)
- P89876: located in, ISS

host cell nucleus (cellular component, GO:0042025)
- P89876: located in, ISS
